group III metabotropic glutamate receptor activity
Mus musculus, Gene Ontology annotations

A G protein-coupled receptor that is activated by L-AP-4 and inhibits adenylate cyclase activity.

Identifier: GO:0001642
Parent terms: is a adenylate cyclase inhibiting G protein-coupled glutamate receptor activity
Aspect: molecular function
Evidence codes: IBA biological aspect of ancestor; IDA direct assay; IEA electronic annotation; ISO sequence orthology; ISS sequence or structural similarity; TAS traceable author statement

Genes annotated directly (4):
- Grm4 (glutamate receptor, metabotropic 4): enables, TAS PMID:8815915
- Grm6 (glutamate receptor, metabotropic 6): enables, TAS PMID:9671475; ISS
- Grm7 (glutamate receptor, metabotropic 7): enables, TAS PMID:9920659; ISS; IBA; ISO; 1 more
- Grm8 (glutamate receptor, metabotropic 8): enables, IDA PMID:7722646; IBA; ISO
